microRNA set: tricarboxylic acid transmembrane transporter activity (GO:0015142)
Species: Homo sapiens
Database: miEAA, GO Annotations indirect mature

microRNAs (10):
- hsa-miR-335-5p
- hsa-let-7b-5p
- hsa-miR-744-5p
- hsa-miR-1-3p
- hsa-miR-615-3p
- hsa-miR-296-3p
- hsa-miR-125b-5p
- hsa-miR-877-5p
- hsa-let-7c-5p
- hsa-miR-324-3p
